GNAI1
Homo sapiens, Enrichr library BioPlex 2017

Set type: proteins that physically interact with the named protein or belong to its complex
Resource: http://bioplex.hms.harvard.edu/

Genes (14):
GNAI3, GNAO1, GNAT3, GNB1, GNB4, GNG3, GNG4, GNG5, GNG7, GPSM1, MTHFR, RGS12, RGS14, RIC8A
